Organism: Schizosaccharomyces pombe
Source: PomBase single-locus phenotype annotations

Genes whose perturbation gives this phenotype (3):
- scm3 (CENP-A histone chaperone Scm3): scm3-106 (amino_acid_mutation, Not assayed or wild type, Co-immunoprecipitation experiment) PMID:19217404
- fft3 (protein Fft3): fft3delta (deletion, Chromatin immunoprecipitation experiment) PMID:21437270
- asf1 (histone H3-H4 chaperone Asf1): asf1-33 (amino_acid_mutation, Not assayed or wild type, Chromatin immunoprecipitation experiment) PMID:22291963

Phenotype: increased level of histone H3 at centromere inner repeat
A cell phenotype observed in the vegetative growth phase of the life cycle in which the amount of histone H3 measured at centromere inner repeat regions is higher than normal.
Identifier: FYPO:0003248
Synonyms: increased level of histone H3 at centromere imr; increased level of histone H3 at centromere inner repeat during vegetative growth
Parent terms: is a increased protein level during vegetative growth
